GOBP_REGULATION_OF_CATALYTIC_ACTIVITY
Mus musculus, MSigDB 2026.2.Mm, GO biological process

regulation of catalytic activity

Exact source: GO:0050790

Members (776):
Stx4a, Rtraf, Snx18, Abi1, Cab39, Icam1, Banf1, Taco1, Gskip, Cnr1, Adcy10, Mmp2, Diaph3, Cdc6, Ap3b1, Cdc20, Serpina1d, Dag1, Sh3bp1, Dock11, Axin1, Lgals9, Nqo1, Dstyk, Nek7,
Errfi1, Sgsm3, Cdc42, Oas1e, Polg2, Map2k2, Rfc5, Apc, Socs4, Arl2, Rd3, Serpine2, Cemip, Ect2, Notch1, Rpl5, Tead1, Lrrk2, Map4k2, Nod1, Ezh2, Kif14, Fam3c, Prlr, Ptpn5,
Reln, Gstp2, Ralbp1, Emp2, Ppp1r17, Dock8, Cep43, Gna13, Eppin, Cdk5rap3, Rasgrp1, Inppl1, Phactr4, Vipr2, Serpina1e, Trp73, Por, Pycard, Bmp2, Mfsd8, Fgfr1, Rrp1b, Fem1a, Plec, Fgd4,
Sdhaf4, Strada, Atp7a, Asap3, Rbl1, Gm2a, Rapgef2, Ntrk2, Src, Eif2s1, Pum3, Fgf18, Socs5, Chp1, Crb2, Traf2, Npr3, Trpt1, Arhgap24, Rtn4r, Gusb, Nosip, Mettl13, Gprc5b, Dusp12,
Csf1r, Pdcd10, Tiam1, Lepr, Wnk1, Gch1, Cxcr2, Rgs16, Myo5a, Blm, Alox5, Oxa1l, Tsc2, Bcas3, Ralgapb, Tm9sf5, Gzma, Wnt9b, Gadd45b, Kitl, Vangl2, Rgs4, Prdx5, Dnajc3, Tnf,
Coa8, Akap6, Rapgef1, Adnp, Fgd2, Htr2a, Cimap3, Kalrn, Sez6, Agap2, Prkcd, Tab2, Nek10, Map3k1, Shb, Spink5, Nr4a2, Rap1gds1, Pkia, Syap1, Iqgap1, Akt2, Pik3r6, Mapk8, Arhgap44,
Pcp4, Spink6, Cacna1c, Ggnbp2, Blvra, Setmar, Spdya, Arhgap11a, Stox1, Bcl2, Trib1, Antxr1, Stil, Ldb1, Nup62, Tbc1d10b, Sphk2, Jmjd8, Unc119, Dok7, Rassf2, Epm2a, Rcc2, S1pr1, Serpinb1c,
Adora2b, Mllt1, Capzb, Net1, Oas1a, Ghr, Deptor, Cacul1, Cops8, Prkar1a, Rbl2, Cdk5r1, Sfn, Oas1c, Hipk3, Zfp36, Prex1, Akap5, Ecm1, Becn1, Hfe, Traf4, Fbxo5, Rgma, Epo,
Agt, Usp44, Gsk3b, Rgn, Cdkn1a, Serpinb1b, Dock9, Calca, Prkar2a, Vegfc, Apba3, Mapk8ip1, Zgpat, Serpinb13, Svbp, Egln1, Tpx2, Guca1a, Sod2, Ripk3, Ntrk1, Mapk3, Mmd2, Bin1, Cnr2,
Map3k4, Lats1, Rangap1, Cdk5, Mkks, Amph, Erbb2, Cdc25b, Rap1gap, Prkca, Jtb, Rasgrf1, Dapk1, Ecsit, Hsph1, Ajuba, Ppp1r42, Oas1h, Azin2, Drd1, Kat2b, Irgm2, Gnai3, Pik3ca, Oas1d,
Nox4, Dnaja1, Arrdc4, Daxx, Mtmr9, Csk, Slc37a4, Prkar1b, Fxyd3, Adcy3, Fzr1, Bccip, Ccnyl1, Esr1, Rapgef3, Fgfr3, Amot, Itgb1bp1, Ereg, Pdgfc, Nostrin, Cacna1d, Dennd1b, Gas6, Ptprc,
Hmgcr, Wnt5a, Cib1, Tmbim1, Trib3, Lyset, Ripk1, Serpine1, Sema4d, Eef1a2, Taf7, Pnlip, Ddah1, Adcy2, Usp17le, Flt1, Sez6l, Hnf1a, Slc4a1, Gadd45g, Spink1, Srcin1, Eif2b4, Gng7, Arhgap42,
Egf, Sfrp1, Spdye4a, Usp6nl, F2rl1, Plxnb3, Smg8, Epha4, Fbxo7, Notch2, Bbs4, Il6, Atpsckmt, Popdc1, Trex1, Dlg1, Srgap2, Camkk2, Tspyl2, Ceacam1, Irgm1, Rhog, Mad2l2, Parp9, Map3k11,
Slc11a1, Prtn3, Serpinb8, Pdgfrb, Cdk5r2, Higd1a, Mex3b, P2rx7, Nlrc5, Vldlr, Tbc1d15, Nos1, Il13, Snx9, Ddr2, Stfa1, Pkig, Sod1, Nf1, Inca1, Tirap, Adar, Rcn3, Adgrv1, Kit,
Traf6, Bmi1, Cass4, Adcy1, Angptl4, Gla, Dbndd2, Stfa2, Tsc1, Ilk, Creb3, Pclo, Ppia, Prss22, Chrna7, Tlr6, Dnm1l, Chn1, Mastl, Nos3, Hsp90ab1, Mst1r, Il7, Timp1, Wdr59,
Il1b, Acp4, Syde1, Map3k5, Hmga2, Psmd10, Tlr1, Fetub, Tbc1d30, Epm2aip1, Wdr24, Ip6k2, Ghrhr, Fgf1, Chp2, Cdkn2a, Ube2s, Lilra5, Nrbf2, Map2k3, Ccar2, Prkag1, Sh3bp5, Tank, Smyd3,
Rgs14, Nppa, Ngef, Il3, Hspa8, Adcy8, S100a1, Spindoc, Itgb3, Atp5if1, Rnf180, Ralgapa1, Stk38, Npm1, Ppp1r3f, Sh3bp4, Ldb2, Mmut, Tbc1d20, Abr, Zfp91, Oas3, Arfgef1, Bag4, Abi3,
Ror2, Rap2b, Sfrp5, Tbc1d2, Hsp90aa1, Gnao1, Stim1, Gnai2, Prelid1, Rgs6, Eif4a2, Angptl8, Cav1, Arhgef5, Wnk4, Pfkfb1, Psen1, Dscc1, Dtx3l, Pabpn1, Ssbp1, Rack1, Prkcz, Cln3, Cyba,
Ccn1, Als2, Ptk6, Tmem225, Mad2l1, Ucn, Akap9, Camkk1, Ccs, Rgs7, Sash1, Gnal, Rgs10, Ppp2r3c, Pla2g5, Spock3, Itga6, Rb1, Fgfr2, Prl3d1, Arhgef16, Lypla1, S100a10, Cast, Fem1b,
Magi3, Rgp1, Agtr1a, Fgr, Cdkn1b, Gprc5a, Axin2, Smad3, Uvrag, Drd2, Drd5, Cdc14b, Prkrip1, Lyn, Rasgrp2, Nedd9, Vav1, Oas1f, Ripor1, Cdkn2c, Orai1, Cdk5rap2, Arhgef19, Adrb1, Lmf1,
Sfrp2, Nf2, Map3k7, Zfyve28, Mapk14, Pdcd4, Tlr4, Trib2, Evi5, Dennd1a, Tmem106b, Taok3, Akap13, Apoa2, Plxnb2, Ltf, Sesn2, Mast3, Maged1, Vsir, Hrh3, Dab1, Prkar2b, Lhcgr, Adipoq,
Rfk, Tigar, Spatc1l, Akt1s1, Adcy4, Dab2ip, Ccnb1, Bcr, Mcph1, Btg1, Cep85, Tab1, Fzd8, Tmem132c, Bcar3, Il1rn, Tsg101, Serpinb1a, Map2k6, Zfp622, Slc1a1, Bsn, Gab1, Men1, Chtf18,
Prdx3, Szt2, Sdc4, Sipa1l1, Spry2, Odam, Pim1, Mtss2, Apoa1, Mid1ip1, Nhlrc1, Spry4, Aida, Lats2, Zc3h15, Pkn1, Xrcc4, Pdgfb, Tbc1d7, Uri1, Phb2, Fcer1a, Angpt1, Fabp4, Chrna3,
Gpr39, Crk, Snx13, Csf1, Abcc1, Eif2b1, Stradb, Nrg1, Psap, Syk, Lime1, Fgf2, Rps6kb1, Prkag2, Adarb1, Sp7, Sirt1, Pkib, Cdk5rap1, Slamf1, Renbp, Mstn, Arrb2, Akirin2, Epha2,
Cd300a, Wnt3a, Card10, Mst1, Rap1a, Ngb, Lmo4, Chmp6, Tsacc, Slc27a4, Tfap4, Sirt3, Grn, Jak2, Wee2, Pik3cg, Pten, Capn1, Evi5l, Psenen, Apc2, Nherf1, Hgs, Ptpn6, Pxn,
Dvl2, Ubash3b, Fdx1, Large1, Cdk12, Cripto, C1qtnf9, Rhoa, Plxnb1, Nprl2, Plin5, Ccny, Dtnbp1, Itgb1, Hnrnpu, Mt3, Lep, Tom1l1, Arhgap35, Palm, Arg2, Thy1, Pik3r5, Gadd45a, Scrib,
Igtp, Bscl2, Sez6l2, Grhl3, Nes, Fzd4, Ptprn2, Rab3gap2, Firrm, Park7, Kras, Clps, Stk11, Ighe, Ptpn22, Mmd, Myo9b, Prpsap1, Cenpe, Hnf4a, Slamf8, Camk2b, Nolc1, Acr, Wrn,
Cav3, Ripor2, Fzd5, Sco1, Dab2, Ankrd54, Gckr, Arpp19, Midn, Lrp8, Ttc8, Cand1, Rgs1, Lrch1, Rab11fip2, Ric1, Arrb1, A2m, Ccdc125, Abl1, Ager, Casp3, Dusp7, Chtop, Rfc2,
Igf1, Ppm1e, Arhgef7, Rgs8, Map2k1, Ndel1, Pip5k1a, Spink2, Dock10, Myc, Fgfr4, Map3k10, Tcl1, Fabp1, Adcy7, Timp2, Akt1, Gapdh, Rhoc, Gabbr1, Abi2, Pde3a, Nmt1, Pecam1, Zdhhc21,
Gpsm1, Mtor, Rfc4, Rps2, Vps25, Adcyap1, Ptprj, Arap1, Prkn, Ptk2b, Tmed2, Iqsec3, Ralgapa2, Adora2a, Npm2, Serpina1a, Mrnip, Garem1, Spry1, Rap2c, Tnfrsf4, Tpd52l1, Ccdc159, Ccdc88a, Mapk8ip3,
Pibf1, Gstp1, Ptpn1, Fxn, Dusp10, Serpina1b, Crkl, Paqr3, Arrdc3, Plscr1, Itga2, Coro1c, B3gat3, Ksr1, Zeb2, Casc3, Rfc3, Hpca, Hif1a, Cox11, Etaa1, Ppp1r3g, Mapk7, Ppp1r12a, Chtf8,
Bbln
